# PMC3959952-NIHMS529121-supplement-Supplementary Table 1.xlsx-DNMT-MBD-HUMAN DNMT1

Organism: Homo sapiens
Source: Enrichr library Rummagene transcription factors
Set type: gene sets mined from supplementary tables of open-access papers
Resource: https://rummagene.com/

Genes (10):
MBD4, DNMT1, MBD5, DMAP1, TRDMT1, MBD3, MBD2, MBD6, MBD1, MECP2

Study: PMC3959952
